# combined oxidative phosphorylation deficiency 27

Organism: Xenopus tropicalis
Source: Alliance of Genome Resources disease annotations
Evidence codes: IEA electronic annotation

A combined oxidative phosphorylation deficiency that has material basis in homozygous or compound heterozygous mutation in the CARS2 gene on chromosome 13q34.

Associated genes (1):
- cars2 (cysteinyl-tRNA synthetase 2, mitochondrial): implicated via orthology, IEA based on CARS2 (Hsa)

Identifier: DOID:0111489
Synonyms: CARS2-RELATED CONDITION; combined oxidative phosphorylation defect type 27; COXPD27
Parent terms: is a autosomal recessive disease; is a combined oxidative phosphorylation deficiency
